Drug targets in DrugBank (Homo sapiens), target genes, then the drug

TOP2A, TOP2B, APEX1, TOP1: Lucanthone
TOP2A, TOP2B, ELANE: Lupeol
TOP2A, TOP2B: Mitoxantrone
TOP2A, PON1: Moxifloxacin
TOP2A, TOP2B: Nalidixic acid
TOP2A: Norfloxacin
TOP2A, TOP2B: Novobiocin
TOP2A: Ofloxacin
TOP2A, TOP2B: Pefloxacin
TOP2A, TOP2B: Pixantrone
TOP2A, TOP2B, TUBA4A, TUBB: Podofilox
TOP2A, TOP2B: Pyrazoloacridine
TOP2A: RTA 744
TOP2A, TOP2B: Rosoxacin
TOP2A: SP1049C
TOP2A, TOP2B: Sabarubicin
TOP2A: Sparfloxacin
TOP2A, TOP2B: Teniposide
TOP2A, TOP2B: Tirapazamine
TOP2A: Trovafloxacin
TOP2A, TOP2B: Valrubicin
TOP2A, TOP2B: Vosaroxin
TOP2A, TOP2B: XR5944
TOP2B: 3'-THIO-THYMIDINE-5'-PHOSPHATE
TOP2B, ACTA1, CSNK2A1, GSK3B, DTYMK, MAPK10, PFKFB4, VCP, TRPM7, GSS, EPHB2, CCT3, SRPK2, LCK, DAPK1, MAPK12, RAD51, CFTR, ITPKA, KIF2C, GALK1, EPHA2, IGF1R, PIM1, KIF1A, HK1: Phosphoaminophosphonic Acid-Adenylate Ester
TOP2B: Technetium Tc-99m ciprofloxacin
TOP2B: XK-469 free acid
TP53: 1-(9-ethyl-9H-carbazol-3-yl)-N-methylmethanamine
TP53: 4-isothioureidobutyronitrile
TP53: AZD 3355
TP53: COTI-2
TP53: Eprenetapopt
TP53: Nutlin-3
TP53: SAR-405838
TP53: Triethyl phosphate
TPH1: LX1031
TPH1: Rodatristat ethyl
TPH2, TPH1: Telotristat ethyl
TPI1: 2-Carboxyethylphosphonic Acid
TPI1: 3-(2-Benzothiazolylthio)-1-Propanesulfonic Acid
